metanephric glomerular capillary formation (GO:0072277)
Rattus norvegicus, miEAA, GO Annotations indirect mature

microRNAs (1):
- rno-miR-34a-3p
